Organism: Saccharomyces cerevisiae S288C
Source: Gene Ontology annotations
Aspect: cellular component
Evidence codes: IBA biological aspect of ancestor; IEA electronic annotation; IGI genetic interaction; IPI physical interaction; ISA sequence alignment; NAS non-traceable author statement

Genes annotated directly (6):
- ERI1 (Eri1p): part of, IPI with GPI2 PMID:15163411; NAS PMID:16278447
- GPI1 (phosphatidylinositol N-acetylglucosaminyltransferase): part of, NAS PMID:16278447; IGI with UniProtKB:Q9QYT7 PMID:9729469
- GPI15 (phosphatidylinositol N-acetylglucosaminyltransferase GPI15): part of, NAS PMID:16278447; IEA; IBA; ISA PMID:11746600
- GPI19 (phosphatidylinositol N-acetylglucosaminyltransferase GPI19): part of, IPI with GPI2 PMID:16278447; NAS PMID:16278447
- GPI2 (phosphatidylinositol N-acetylglucosaminyltransferase): part of, IPI with ERI1 PMID:15163411; NAS PMID:16278447; IBA
- SPT14 (phosphatidylinositol N-acetylglucosaminyltransferase SPT14): part of, NAS PMID:16278447; IEA; IBA

GO term: glycosylphosphatidylinositol-N-acetylglucosaminyltransferase (GPI-GnT) complex
An enzyme complex that catalyzes the transfer of GlcNAc from UDP-GlcNAc to an acceptor phosphatidylinositol, the first step in the production of GPI anchors for cell surface proteins. The complex contains PIG-A, PIG-C, PIG-H, PIG-Q, PIG-P, and DPM2 in human, and Eri1p, Gpi1p, Gpi2p, Gpi15p, Gpi19p, and Spt14p in budding yeast.
Identifier: GO:0000506
Synonyms: GPI-GlcNAc transferase complex; GPI-GnT complex; GPI-N-acetylglucosaminyltransferase complex
Parent terms: is a membrane protein complex; is a endoplasmic reticulum protein-containing complex; is a transferase complex; part of endoplasmic reticulum membrane
